Transcription factor: ZFP64 (ZFP64 zinc finger protein)
Species: Homo sapiens
Database: ChEA3 tissue library, hematopoietic
Content: genes co-expressed with the factor in samples of this tissue

Co-expressed genes (300):
SCGB1D5P, KLC4, SWAP70, AC007559.1, WDR25, SNX17, SLC22A10, MTF2, PRUNE1, PRDX3P4, RP11-98L12.2, CTSF, RP1-253B10.2, COX6B1P5, MAD2L1BP, BNIPL, H3P38, BKGD, PREP, HAGH, ABC7-42404400C24.1, UFL1, FBXO45, TM7SF3, INMT,
RP11-64D22.1, TMBIM4, MRPL15P1, SLMAP, UBE2L2, GLIPR1, NIPAL3, PPP5C, PTH2R, CXXC1, RPL23AP86, NRDC, ABCF2P1, ZBTB8A, RPL29P22, GPR146, BCAP29, SYS1, RBM33, RP4-800G7.2, RPL21P66, MEMO1, RP11-84O12.2, RP11-458F8.3, GTPBP3,
RBBP8, HNRNPA1P46, TIMM17A, CLK2P1, NPM1P11, RP11-756A22.7, NAPB, MTNAP1, ZNF970P, RP5-988G15.1, ATP1A4, TSNARE1, RP11-114H7.1, CLEC12B, RPP14, PDE6B, RP3-342P20.2, ZBED11, TENT5A, NDUFV2P1, PRKD3, AC006461.2, TOP6BL, BEND6, RP11-23E10.4,
TSC22D2, TNNT2, RPL19P13, GUCY2GP, ADAMTSL5, RRP1B, SKIC3, CTD-2342I9.1, SRPK3, GNRHR2, NPHP1, ZNF444, RBFA, KCNC2, SORBS2, ST8SIA5, SNTG1, CAP1P2, AC073657.1, NDUFV2, TERF2, C4orf17, ADISSP, SCIN, RP11-367H5.8,
CPT1C, HNRNPA1P13, RPSAP11, ERGIC2, PRELP, NPM1P2, TLCD5, MBD4, RNF125, TNNI1, SHISA9, NPM1P4, RAB33B, RP11-151H2.3, RP1-22N22.1, EFCAB11, AC091492.2, SCRG1, ZNF114, CTRC, CTD-2358C21.2, PRPF40A, MEMO1P1, GTF2IRD2, WFDC1,
WBP2NL, CHMP1B, MKRN3, ZNF382, AC007347.1, ZNF713, GAPDHP23, RBM22P2, FARP2, ATP6V0D2, MYO15A, EPHA1, GSDMB, RPS4XP17, FBLN5, PDPN, RPH3A, CHMP4C, CA5A, PJA1, ATP8B3, EEF1A1P14, TRAPPC2, SLC1A6, LDAF1,
L2HGDH, HAMP, GNAL, PDE4C, C5AR2, ADGRG2, FAM3A, PROSER3, ZRSR2, GLB1L3, CYP17A1, CTD-2666L21.3, TRMT10B, GPC2, AACS, CTD-2369P2.10, AVIL, AFMID, CACNA1A, SEC31A, KCNA7, MYT1L, ARPIN, SNAI3, AC025335.1,
RPL23AP53, UBE2D4, ZNF716, PCDHB1, SAMD5, RPS3AP40, MRPL34, LRTM1, GTF2H3, PTGIR, PRSS27, PTPN18, SLC29A4, AKR1D1, CNDP1, CYSLTR1, PIGBOS1, RAB19, PCDHB9, TCTN1, RP11-467J12.4, CTD-2036J7.1, WDR31, RP4-641G12.3, KIR3DX1,
RDH16, CATSPERG, ZNF532, RP11-401E9.3, NPIPP1, RPS3AP5, RP11-307A17.2, SFT2D3, RP11-386I23.1, SETMAR, CFAP69, CAMK2B, MCF2L2, FGF13, SLC28A2, PIPOX, RPL5P28, SLC13A3, MON1A, SSTR2, TACC2, TLCD2, MOBP, CEP126, ZC3H11D,
RP11-192C21.1, FRMPD1, SYT12, TSPAN10, SLITRK2, LRRC74B, RP11-550F7.1, MANBA, TTLL7, NWD1, RPL23P11, MAS1, LLGL2, EEF1A1P19, HNRNPA1P38, ADAMTS4, CORIN, PRKN, EFCAB3, GHR, SYTL2, HYAL4, AP4S1, TFAP4, DACT3,
TMEM45B, EEF1A1P11, KRT26, DISP2, HECW1, RP4-604A21.1, RP1-101K10.4, ZNF585B, HTR7P1, SRSF12, RP11-1110J8.1, ATP1B4, CCR4, CYP4F8, EFCAB6, CLCN2, FAAP20, GEMIN6, RP11-1016B18.1, ZNF674, ADTRP, RIMS2, MIOX, RP1-249H1.3, RPL15P3,
ASNSP6, RPS3AP26, KCNJ6, DYDC1, RPS3AP6, RPL23AP25, TMEM68, WTIP, GK5, WDR17, MOGAT3, PLPP2, TEX28, HMGB1P39, ZNF556, WSCD1, STK3, IGHVII-30-43, RINL, CDKL5, APOBEC1, RP11-382D8.5, THRAP3P1, SRGAP3, MOXD2P
